Organism: Homo sapiens
Source: Harmonizome dataset CTD Gene-Disease Associations
Set type: disease
Association: gene-disease associations by manual literature curation
Measurement: association by literature curation

Genes (65):
- CSF2 (colony stimulating factor 2)
- THBS1 (thrombospondin 1)
- ABCC1 (ATP binding cassette subfamily C member 1 (ABCC1 blood group))
- TP53 (tumor protein p53)
- BUB3 (BUB3 mitotic checkpoint protein)
- GSTP1 (glutathione S-transferase pi 1)
- ABCB1 (ATP binding cassette subfamily B member 1)
- RRM2 (ribonucleotide reductase regulatory subunit M2)
- CASP8 (caspase 8)
- F3 (coagulation factor III, tissue factor)
- ERBB2 (erb-b2 receptor tyrosine kinase 2)
- GSTM1 (glutathione S-transferase mu 1)
- CASP1 (caspase 1)
- IL1B (interleukin 1 beta)
- CDKN1A (cyclin dependent kinase inhibitor 1A)
- ABCG2 (ATP binding cassette subfamily G member 2 (JR blood group))
- MYC (MYC proto-oncogene, bHLH transcription factor)
- HMOX1 (heme oxygenase 1)
- CDK2 (cyclin dependent kinase 2)
- S100A9 (S100 calcium binding protein A9)
- CASP3 (caspase 3)
- BIRC2 (baculoviral IAP repeat containing 2)
- JUN (Jun proto-oncogene, AP-1 transcription factor subunit)
- ABCC2 (ATP binding cassette subfamily C member 2)
- SOD2 (superoxide dismutase 2)
- PARP1 (poly(ADP-ribose) polymerase 1)
- NBN (nibrin)
- TNF (tumor necrosis factor)
- MGMT (O-6-methylguanine-DNA methyltransferase)
- FAS (Fas cell surface death receptor)
- CD14 (CD14 molecule)
- IL6 (interleukin 6)
- MELK (maternal embryonic leucine zipper kinase)
- TNFRSF10B (TNF receptor superfamily member 10b)
- FOS (Fos proto-oncogene, AP-1 transcription factor subunit)
- DDIT3 (DNA damage inducible transcript 3)
- CCL2 (C-C motif chemokine ligand 2)
- BIRC3 (baculoviral IAP repeat containing 3)
- TFPI (tissue factor pathway inhibitor)
- H2AX (H2A.X variant histone)
- TOP2A (DNA topoisomerase II alpha)
- TAP1 (transporter 1, ATP binding cassette subfamily B member)
- PRC1 (protein regulator of cytokinesis 1)
- KPNA2 (karyopherin subunit alpha 2)
- HMMR (hyaluronan mediated motility receptor)
- NKAIN1 (sodium/potassium transporting ATPase interacting 1)
- ALDH1A1 (aldehyde dehydrogenase 1 family member A1)
- ODC1 (ornithine decarboxylase 1)
- LMNB1 (lamin B1)
- MDM2 (MDM2 proto-oncogene)
- SLC22A7 (solute carrier family 22 member 7)
- GSTA1 (glutathione S-transferase alpha 1)
- NR1I2 (nuclear receptor subfamily 1 group I member 2)
- BAX (BCL2 associated X, apoptosis regulator)
- DKK1 (dickkopf Wnt signaling pathway inhibitor 1)
- PPP1R1B (protein phosphatase 1 regulatory inhibitor subunit 1B)
- CDKN2C (cyclin dependent kinase inhibitor 2C)
- GCLM (glutamate-cysteine ligase modifier subunit)
- SERPINB2 (serpin family B member 2)
- TNFRSF10A (TNF receptor superfamily member 10a)
- DONSON (DNA replication fork stabilization factor DONSON)
- BCL2 (BCL2 apoptosis regulator)
- AMFR (autocrine motility factor receptor)
- GPX1 (glutathione peroxidase 1)
- CDK1 (cyclin dependent kinase 1)

Set: Bone Marrow failure syndromes
Link: http://ctdbase.org/detail.go?type=disease&acc=MESH:C536572
